Organism: Homo sapiens
Source: Harmonizome
Protein domains predicted for gene products based on sequence similarity to known domain signatures

EPHX1 (Epoxide hydrolase, N-terminal)
NPB (Neuropeptide B precursor)
SF3B5 (Splicing factor 3B subunit 5/RDS3 complex subunit 10)
GABRR1, GABRR2 (Gamma-aminobutyric-acid A receptor, Rho)
SNAPC1 (Small nuclear RNA activating complex (SNAPc), subunit SNAP43)
PLPP1 (Lipid phosphate phosphohydrolase 1)
DMC1 (Meiotic recombinase Dmc1)
AAMDC, NDUFAF3 (NADH dehydrogenase [ubiquinone] 1 alpha subcomplex assembly factor 3)
POP4 (Rof/RNase P-like)
AFM, AFP, ALB, ECM1, GC (Serum albumin-like)
ISYNA1 (Myo-inositol-1-phosphate synthase)
ADORA2A (Adenosine A2A receptor)
PDYN, PENK, PNOC (Opioid neuropeptide precursor)
PTPRA, PTPRE (Receptor tyrosine-protein phosphatase, alpha/epsilon-type)
MTR (Vitamin B12-dependent methionine synthase, activation domain)
ADA (Adenosine deaminase)
LPAR1 (Lysophosphatidic acid receptor EDG-2)
CMC4 (Domain of unknown function DUF1903)
GAREM1, GAREM2, THEMIS, THEMIS2 (CABIT domain)
PRPF8 (RNA recognition motif, spliceosomal PrP8)
CEND1 (Cell cycle exit/neuronal differentiation protein 1)
GPKOW (Spp2/MOS2, G-patch domain)
ATP5MF (Mitochondrial F1-F0 ATP synthase subunit F, predicted)
CLPP (Clp protease proteolytic subunit /Translocation-enhancing protein TepA)
EIF2S1 (Translation initiation factor 2, alpha subunit, C-terminal)
SEPHS1, SEPHS2 (Selenophosphate synthetase)
MAVS (Mitochondrial antiviral-signalling protein)
RBM15, RBM15B, SPEN (Spen paralogue/orthologue C-terminal, metazoa)
GLE1 (GLE1-like)
GLRX3, GLRX5 (Monothiol glutaredoxin-related)

Collection: InterPro Predicted Protein Domain Annotations
